Organism: Homo sapiens
Source: Enrichr library DSigDB
Set type: genes related to a drug: targets, kinase assay hits, perturbation signatures and literature links
Resource: http://tanlab.ucdenver.edu/DSigDB/DSigDBv1.0/

Genes (157):
ACOT2, ACP2, ACSL1, ADH6, ADM, AKAP12, AKR1B1, AKR1C1, ALDH1A1, ALDH6A1, ANXA2, ARSL, ASNS, ATF4, ATP2B1, AURKA, AZGP1, BCAT1, BHLHE40, BIRC5, BUB1B, CALR, CCNA2, CCNB2, CDC20,
CDC25B, CDH2, CDKN3, CETN2, CFB, CHPT1, CIDEB, CKS2, CLGN, CLPTM1, CLU, CRYAA, CX3CL1, CYP1A1, CYP1A2, CYP3A4, DDIT3, DKK1, DUSP13B, EHMT2, EIF2AK3, EIF2S1, EPHX1, F10, F5,
FOSL1, FURIN, GGCX, GHITM, GLA, GLS, GPER1, GRB10, GSN, GTPBP6, H2AX, H4C3, HIF1A, HMGA1, HMGN2, HMOX1, HSP90AA1, IER2, IFRD1, IGSF1, IL17RB, ITGB3BP, ITIH3, KDM4E, KIF20B,
KIF22, KIF23, KIF2C, KRT19, LGALS1, MAD2L1, MAFF, MAPRE2, MAPT, MCM2, MGAT2, MXRA7, NCAPG, NEDD9, NEK2, NEK4, NFE2L2, NOLC1, NUCB2, NUP107, NUSAP1, OS9, PAK3, PBK, PGC,
PGF, PLK1, POLB, POLE2, POLI, PPIH, PSPH, PTTG1, RACGAP1, RAD23B, RAD51C, RBBP8, RBPMS, RECQL, RFC2, RFC4, RNASEH2A, RUVBL2, SCD, SERPINA5, SERPINA6, SERPINB1, SERPINC1, SFN, SHC1,
SLC1A2, SMC4, SNHG32, SNRPA, SPAG5, SPP1, SQOR, SRSF2, SRSF7, ST6GALNAC4, TDP1, THPO, TIMP1, TMED2, TNFAIP3, TNFAIP8, TNFSF10, TP53, TPX2, TRIP13, TSPAN7, TST, TUBA1A, TXNRD1, TYMS,
UBE2C, UBE2V2, USP1, VDR, VTN, ZW10, ZWINT

Gene set: dmnq CTD 00002569
